# MP_DEGENERATION_OF_ORGAN_OF_CORTI_SUPPORTING_CELLS

Organism: Mus musculus
Source: MSigDB 2026.2.Mm, Mammalian Phenotype Ontology

degeneration or loss of the highly differentiated epithelial cells with distinctive morphological features that surround all hair cells in the organ of Corti

Members (13):
- Atp8b1 (ATPase, class I, type 8B, member 1)
- Clrn1 (clarin 1)
- Ercc6 (excision repair cross-complementing rodent repair deficiency, complementation group 6)
- Fbxo2 (F-box protein 2)
- Gata3 (GATA binding protein 3)
- Gfi1 (growth factor independent 1 transcription repressor)
- Mpzl2 (myelin protein zero-like 2)
- Pou4f3 (POU domain, class 4, transcription factor 3)
- Slc26a5 (solute carrier family 26, member 5)
- Slc4a7 (solute carrier family 4, sodium bicarbonate cotransporter, member 7)
- Thrb (thyroid hormone receptor beta)
- Tmtc4 (transmembrane and tetratricopeptide repeat containing 4)
- Tub (TUB bipartite transcription factor)

Exact source: MP:0004465
